Organism: Homo sapiens
Source: Harmonizome
Chemical ligand-receptor interactions curated by experts

AMPA: GRIA1, GRIA2, GRIA3, GRIA4
MRS2496: P2RY1
cetuximab: EGFR
(R)-UH 301: HTR1A
roxithromycin: MLNR
MRS 2219: P2RX1
procaterol: ADRB2
ixabepilone: TUBB
methacholine: CHRM1, CHRM2, CHRM3, CHRM4
meclizine: NR1I3
compound 14a [PMID:18812259]: GRM2
compound 1754-31: FPR2
MRS1186: ADORA3
GSK Compound 34: CCR2
degarelix: GNRHR
isoflurane: TRPA1
  An organofluorine compound that has formula C3H2ClF5O. (Chemical Entities of Biological Interest Ontology, CHEBI_6015)
gemfibrozil: PPARA, SLCO1B1, SLCO1B3, SLCO2B1
  An aromatic ether that has formula C15H22O3. (Chemical Entities of Biological Interest Ontology, CHEBI_5296)
CGP 71683A: NPY5R
p-guanidinobenzoyl-MCH-(7-17): MCHR1
L-366 875: OXTR
compound (S)-3h [PMID:15686947]: CASR
BAY-73-1449: PTGIR
tesamorelin: GHRHR
SC-19220: PTGER1
kisspeptin-28: KISS1R
capromab: FOLH1
pegvisomant: GHR
PF-04457845: FAAH
panitumumab: EGFR
PF750: FAAH

Collection: Guide to Pharmacology Chemical Ligands of Receptors
